Organism: Homo sapiens
Source: ChEA3 tissue library, heart
Content: genes co-expressed with the factor in samples of this tissue

Co-expressed genes (300):
RRM1, KIF11, CHAF1A, C18orf54, SNRNP40, ELP2, PDCD10, TCOF1, GRIP1, DIS3, CCDC117, MTREX, MYO3A, ENTR1, SART3, HAUS3, PDAP1, CUL3, FDXR, RP11-553P9.1, MARCHF1, NAP1L6P, MAML1, DYM, FAAP20,
MORN3, TMEM132E, RNMT, TUBBP1, OR4A14P, HOXC10, RPL9P18, MYL12AP1, XAGE5, BCL2L15, ZNF670-ZNF695, TCAF2, ATXN1L, ZNF441, WAS, RPA1, TRAPPC11, UBE2I, WASHC2FP, HEATR4, ACSL6, RBM4, THAP7, MTND6P4, DTX2,
ZNF969P, CH17-472G23.2, ERO1B, CRBN, ZDHHC21, ZNF274, SETSIP, SLC11A1, DHX15, UEVLD, SLC4A4, OMA1, CMC2, IAH1, KNG1, COPS3, WASF2, SPOP, SYMPK, DHFR, KPNB1, RBM3, DOCK4, CHAC1, STAT5A,
ZBTB37, HM13, NLRX1, RPL27A, RPL36, H2AC11, TASOR2, RBM12B, UBFD1, TUBGCP6, SAP18, TTBK2, MTND5P10, TOR1AIP2, IGF1R, ITPR2, VPS53, NCOA7, RALBP1, TAF1D, YIPF3, RPL13A, RPS3, NAALAD2, DPP9,
IRS4, BAZ2B, MDN1, RPL17, MKI67, BCL11B, SET, MIEF1, CCT3, RPS6, RSU1, DBF4, HDAC2, P2RY1, SOX11, AGPAT4, KCNJ2, CLDN19, ARID3A, RPL15, RPL4, AGBL5, RPL36A, GNL3, DPP10,
RPS7, NUDT11, DENND3, ZNF136, TSPAN6, GPR37, TRIM59, GULP1, EPCAM, NSUN7, PRPF40A, HNRNPA0, GJC1, RAD51, SNRPD1, GLCCI1, ATP8A2, ZWILCH, TMEM97, COPG2, KANK4, SLC25A13, RALGAPB, EIF3E, PCSK5,
RUMY4, RPL22, SUPT3H, UBA2, PARD6B, USP27X, CDCA4, RPS8, FOXJ1, IGF2BP3, SHH, NUSAP1, SUMO2, SKP2, CENPU, STMN1, NPM1, MTF2, RPL41, RPS27A, THG1L, CDK1, RPL31, CTSV, MARVELD2,
SF1, RPL37, TMA16, TMEM107, RPL35A, P3H1, SRSF12, AMN, PM20D2, RPS19, RPL23A, PCDHA12, TMEM215, CENPW, ITGB3BP, HNRNPF, CHRM3, UNC93A, CKAP2L, GSTA2, CDH3, RPL38, KIF20B, CCT6A, C2orf15,
CLUL1, MAGEL2, EEF1A1, GID8, RHNO1, PIMREG, TMEM92, FREM2, TENM3, ARL6IP1, HMGA2, MARCKS, TNFSF15, CCT4, EGFL6, SLC6A15, RPL14, RPS6KA6, SPINT2, GINS2, MIS18A, NKAIN4, MDGA2, IGF2BP2, ZWINT,
MNX1, RUMY1, CENPE, JPT1, RPL7, CDS1, NUF2, MND1, RPS15A, KHSRP, MED15P9, HAUS1, CCNA2, SRSF11, GMPS, XKR6, FZD3, IGDCC3, WNT16, SHTN1, HUNK, CCNB1, QPRT, LRCH2, GJB1,
EPSTI1, A1CF, RPS23, NECTIN4, RPS29, PRR11, CENPK, NUFIP1, CFDP1, DLX3, ASH2L, KIF14, SNRPF, RPS14, IFT52, EME1, RPS11, HMGN1, RPL34, KCNH5, CENPS-CORT, ELOVL6, RP11-315D16.2, ESRP2, MEX3A,
SERINC5, ARG2, SVBP, YTHDF2, HOOK1, TPT1, NUDT5, RAD54B, PARD6G, COL25A1, KDM5B, GXYLT1, RPS20, SLC19A1, EIF3F, ZNF286A, TSPYL3, MAGOHB, TMEM98, RPL32, LSM6, CDCA8, MSH6, SNRPB2, NETO2

Transcription factor: SOX4 (SRY-box transcription factor 4)
